GO term: DNA recombinase complex
Species: Bos taurus
Database: Gene Ontology annotations
Description: A protein-DNA complex consisting of a higher-order oligomer of strand exchange proteins (recombinases) on single-stranded DNA.
Identifier: GO:0097519
Parent terms: is a protein-DNA complex
Aspect: cellular component
Evidence codes: IBA biological aspect of ancestor

Genes annotated directly (2):
- RAG2 (recombination activating 2): part of, IBA
- RAG1 (recombination activating 1): part of, IBA
